Organism: Xenopus tropicalis
Source: Gene Ontology annotations
Aspect: molecular function
Evidence codes: IBA biological aspect of ancestor

Genes annotated directly (1):
- cd151 (CD151 molecule (Raph blood group)): enables, IBA

GO term: oxaloacetate transmembrane transporter activity
Enables the transfer of oxaloacetate, the anion of oxobutanedioic acid, from one side of a membrane to the other.
Identifier: GO:0015131
Parent terms: is a C4-dicarboxylate transmembrane transporter activity
